# increased pituitary hormone level

Organism: Mus musculus (genes given as human orthologs)
Source: Harmonizome dataset MPO Gene-Phenotype Associations
Set type: phenotype
Association: gene-phenotype associations from phenotyping studies of knockout mice
Measurement: association by various assays depending on phenotype

greater than the expected amount of any of the pituitary hormones in the blood or tissues (Mammalian Phenotype Ontology, MP_0003973)

Genes (94):
- ACD (ACD shelterin complex subunit and telomerase recruitment factor)
- ADRA1B (adrenoceptor alpha 1B)
- ADRM1 (ADRM1 26S proteasome ubiquitin receptor)
- AFP (alpha fetoprotein)
- AGTR2 (angiotensin II receptor type 2)
- ANXA1 (annexin A1)
- AR (androgen receptor)
- BCL2L2 (BCL2 like 2)
- BGLAP (bone gamma-carboxyglutamate protein)
- CDKN2D (cyclin dependent kinase inhibitor 2D)
- CHST8 (carbohydrate sulfotransferase 8)
- CNR1 (cannabinoid receptor 1)
- CORT (cortistatin)
- CPE (carboxypeptidase E)
- CYP11A1 (cytochrome P450 family 11 subfamily A member 1)
- CYP11B2 (cytochrome P450 family 11 subfamily B member 2)
- CYP19A1 (cytochrome P450 family 19 subfamily A member 1)
- DHH (desert hedgehog signaling molecule)
- DIO2 (iodothyronine deiodinase 2)
- DIO3 (iodothyronine deiodinase 3)
- DMD (dystrophin)
- DRD2 (dopamine receptor D2)
- DUOX2 (dual oxidase 2)
- ESR1 (estrogen receptor 1)
- ESR2 (estrogen receptor 2)
- FANCL (FA complementation group L)
- FGF21 (fibroblast growth factor 21)
- FOXA1 (forkhead box A1)
- FOXE1 (forkhead box E1)
- FOXO3 (forkhead box O3)
- FSHB (follicle stimulating hormone subunit beta)
- FSHR (follicle stimulating hormone receptor)
- GABBR1 (gamma-aminobutyric acid type B receptor subunit 1)
- GDF9 (growth differentiation factor 9)
- GHR (growth hormone receptor)
- GNRH1 (gonadotropin releasing hormone 1)
- GPR3 (G protein-coupled receptor 3)
- GRID2 (glutamate ionotropic receptor delta type subunit 2)
- HNF1A (HNF1 homeobox A)
- HOXA5 (homeobox A5)
- HTR2C (5-hydroxytryptamine receptor 2C)
- IGF1 (insulin like growth factor 1)
- INHA (inhibin subunit alpha)
- INHBA (inhibin subunit beta A)
- INHBB (inhibin subunit beta B)
- KIT (KIT proto-oncogene, receptor tyrosine kinase)
- LAMA2 (laminin subunit alpha 2)
- LEP (leptin)
- LHCGR (luteinizing hormone/choriogonadotropin receptor)
- LHX9 (LIM homeobox 9)
- LMNA (lamin A/C)
- MARK2 (microtubule affinity regulating kinase 2)
- MC2R (melanocortin 2 receptor)
- MEX3C (mex-3 RNA binding family member C)
- MRC1 (mannose receptor C-type 1)
- NCOA1 (nuclear receptor coactivator 1)
- NKX2-1 (NK2 homeobox 1)
- NOS1 (nitric oxide synthase 1)
- NOS2 (nitric oxide synthase 2)
- NPC1 (NPC intracellular cholesterol transporter 1)
- NPY2R (neuropeptide Y receptor Y2)
- NR3C1 (nuclear receptor subfamily 3 group C member 1)
- NTRK2 (neurotrophic receptor tyrosine kinase 2)
- NUPR1 (nuclear protein 1, transcriptional regulator)
- PAX8 (paired box 8)
- PCYT1B (phosphate cytidylyltransferase 1B, choline)
- PGR (progesterone receptor)
- PLK4 (polo like kinase 4)
- PRLR (prolactin receptor)
- PSEN1 (presenilin 1)
- PTDSS2 (phosphatidylserine synthase 2)
- PTGS2 (prostaglandin-endoperoxide synthase 2)
- RUNX2 (RUNX family transcription factor 2)
- SCG5 (secretogranin V)
- SERPINA6 (serpin family A member 6)
- SIX5 (SIX homeobox 5)
- SLC16A2 (solute carrier family 16 member 2)
- SST (somatostatin)
- SSTR2 (somatostatin receptor 2)
- STAR (steroidogenic acute regulatory protein)
- STAT5B (signal transducer and activator of transcription 5B)
- TAF4B (TATA-box binding protein associated factor 4b)
- TG (thyroglobulin)
- THRA (thyroid hormone receptor alpha)
- THRB (thyroid hormone receptor beta)
- TLR2 (toll like receptor 2)
- TPO (thyroid peroxidase)
- TRH (thyrotropin releasing hormone)
- TSHR (thyroid stimulating hormone receptor)
- UCN2 (urocortin 2)
- UTP14C (UTP14C small subunit processome component)
- VDR (vitamin D receptor)
- XPA (XPA, DNA damage recognition and repair factor)
- ZMPSTE24 (zinc metallopeptidase STE24)

Link: http://www.informatics.jax.org/searches/Phat.cgi?id=MP:0003973
